Fanconi renotubular syndrome 5
Mus musculus, Alliance of Genome Resources disease annotations

A Fanconi syndrome that is characterized by proximal renotubular dysfunction from birth, followed by progressive kidney disease and pulmonary fibrosis and that has material basis in homozygous mutation in the NDUFAF6 gene on chromosome 8q22.

Identifier: DOID:0080761
Synonyms: Acadian-variant Fanconi syndrome; FRTS5
Parent terms: is a autosomal recessive disease; is a Fanconi syndrome
Evidence codes: IEA electronic annotation

Associated genes (1):
- Ndufaf6 (NADH:ubiquinone oxidoreductase complex assembly factor 6): implicated via orthology, IEA based on NDUFAF6 (Hsa)
